# negative regulation of cortisol biosynthetic process

Organism: Homo sapiens
Source: miEAA, miRPathDB GO Biological process mature

microRNAs (4):
hsa-miR-125b-5p, hsa-miR-4690-5p, hsa-miR-4799-5p, hsa-miR-505-3p
